# ZNF530 (zinc finger protein 530)

Organism: Homo sapiens
Source: ChEA3 tissue library, lung
Content: genes co-expressed with the factor in samples of this tissue

Co-expressed genes (300):
ERVMER34-1, MRPS5, RPL9P28, BNIP3P1, PIWIL2, ANKRD23, HSPE1P27, MAGEB3, SLC4A1APP1, NDST4, ZNF774, RPL7AP10, ZNF580, SSX7, CTD-2014N11.1, RP5-1198O20.5, RP11-257K9.8, BRCC3, CDIN1, NEK2, METTL15, CD160, TMED5, RGR, RPUSD2,
HNRNPA1P3, SEMA5A, TMEM126B, AC093698.1, NUCLEOLINP1, RPSA2, SCAMP1, AC004129.9, RNF222, RP11-627K11.1, KLHL42, TUSC3, KLHL32, GPX6, DMKN, RIC3, PKD2L2, GLRA3, DNAJC27, ZNHIT3, AC012454.4, SNAPC5, KRABD5, TBCCD1, BCRP2,
RNF7, LRRC43, CATIP, CFAP300, HBD, RP11-33O4.2, TIMM21, TTPA, RP5-961K14.2, ODCP, FAM133DP, RPL35P5, PSG6, TYW2, TXNRD2, IGHVII-20-3, MTCO1P25, LRRN3, SLC4A1AP, NDUFV1, EIF5P1, SMAGP, RP11-44F14.1, TRAPPC4, PCGF1,
CTD-2290C23.2, NAA35, MTCO1P2, ACSL6, ADSL, TCERG1L, FOXL2NB, RP11-266L9.1, DND1, REXO2, SUN3, SLC1A6, AARSD1, ZNF544, EHHADH, NUDT6, PCYOX1, EMC2, RPL24P2, EIF4E, UMPS, ZNF202, GOLIM4, IAH1, PTAR1,
CLEC3A, VWC2, STIL, RBM48, OLA1P2, HAUS8, B3GALNT2, VENTXP4, TIMM29, SLC6A11, PHAX, ZRSR2, ZNF665, GSDMB, GADD45GIP1, RABEPK, CYP27C1, PIGK, ZNF440, RP11-12A20.7, METTL17, PTPN23, NDUFA3, ARMC10, PSMC6,
ODR4, ZNF713, AC019109.1, ZNF283, CTD-2192J16.17, RP11-294O2.1, WDR12, ZIK1, DARS1, CNDP1, CNPY2, VMAC, FAM86B3P, DELEC1, BCAS3, AC069542.1, BUD23, SSX1, GRIA3, RP11-644F5.10, MYT1L, ZNF826P, PLA2G2C, RPA3, CSK,
SLC26A8, MRPS17, FAM27D1, SV2C, MPLKIP, SIM1, CTB-167G5.6, DONSON, CRX, ZSCAN22, IAPP, OTOA, CIBAR1P2, AC007192.4, DCUN1D5, NPAP1, ZNF93, DYNC2LI1, ELOC, ZNF28, COPZ2, GGPS1, NSFL1C, TMA16, CLBA1,
RPL15P3, MRTO4, PABPC1P11, ABHD14A, RP11-382D8.5, CYCS, SNAPC1, DIABLO, MRPL53, PLIN5, MT-CYB, NAA40, H2AZ1, GSTCD, ASB6, ZNF518B, GPATCH8, CMTM7, TYW5, FAM180B, RIMS2, MRPL48, ZNF85, DUXAP7, JKAMP,
RP11-461G12.2, LSM5, MTND1P10, RP11-646I6.3, EIF3F, ZNF225, MTPAP, PPP5D1P, ZNF20, ATP5MJ, ZBTB3, AASDH, UROS, RP11-345J4.5, EIF6, SMIM8, RPS6P20, ISCA2, MRPS28, POMT2, ZYG11B, AGMAT, MALSU1, BUD31, AARD,
MRPL52, PTN, ZNF793, CWC25, NME1, RP5-1000K24.2, RAD51C, PSMA2, RNF181, RP11-254G11.1, POLR1G, AC005281.1, ZNF250, TRAPPC5, RP11-730A19.5, RNASEH2A, GEMIN6, CEACAM19, FIRRM, ZNF114, C2orf92, PIGP, AC156455.2, CPSF2, FAM133B,
GPR141, TIMM10, RP11-475C16.1, AP005901.1, PRDX2, UQCC3, GOLGA8R, NUDT2, SNX5, MRPS24, STAG3L4, FAM185A, MRPL58, RHBG, HTN3, NIFK, CDKN3, GMNN, BNIP3P28, RABIF, MLXIPL, NRXN1, BRI3BP, CCZ1B, DHX8,
SNRPD1, COX16, STRBP, SLIRP, PAAF1, HAMP, MRPL13, LSM4, NUDT1, RP11-586D19.1, MRPL3, CCDC70, RPF2, NALCN, RAN, NMNAT1, SNRPC, MRPS7, COL9A1, MAN1C1, CEP89, SKA3, NCMAP, RPL39L, ST20
